Organism: Mus musculus
Source: Gene Ontology annotations
Aspect: molecular function
Evidence codes: IBA biological aspect of ancestor; IDA direct assay; IEA electronic annotation; ISO sequence orthology; ISS sequence or structural similarity; TAS traceable author statement

Genes annotated directly (8):
- Ccr1l1: enables, IEA; ISO
- Cxcr2: enables, TAS PMID:12470609; IDA PMID:16618742
- Ackr4: enables, IEA; ISS; ISO
- Cx3cr1: enables, ISO; IEA
- Ccr10: enables, IDA PMID:10781587
- Ackr2: enables, IEA; ISO
- Ackr1: enables, IBA
- Ccr1: enables, IEA; ISO

Genes annotated directly: enables, IEA (14):
Cxcr4, Ccr9, Ccr2, Cxcr6, Cxcr3, Xcr1, Ccrl2, Ccr8, Gpr35, Ccr5, Ccr3, Ccr7, Ccr4, Ccr6

Further genes annotated to more specific terms (20):
- Ackr3
- Cxcr1
- Cxcr5
- Gpr25
- Gpr75
- Mas1
- Mrgpra2a (MAS-related GPR, member A2A)
- Mrgpra3 (MAS-related GPR, member A3)
- Mrgpra4 (MAS-related GPR, member A4)
- Mrgpra5 (MAS-related GPR, member A5)
- Mrgpra8 (MAS-related GPR, member A8)
- Mrgpra9 (MAS-related GPR, member A9)
- Mrgprb1 (MAS-related GPR, member B1)
- Mrgprb2 (MAS-related GPR, member B2)
- Mrgprb3 (MAS-related GPR, member B3)
- Mrgprb4 (MAS-related GPR, member B4)
- Mrgprb5 (MAS-related GPR, member B5)
- Mrgprb8 (MAS-related GPR, member B8)
- Mrgprx1 (MAS-related GPR, member X1)
- Mrgprx2 (MAS-related GPR, member X2)

GO term: chemokine receptor activity
Combining with a chemokine, and transmitting the signal from one side of the membrane to the other to initiate a change in cell activity. Chemokines are a family of small chemotactic cytokines; their name is derived from their ability to induce directed chemotaxis in nearby responsive cells. All chemokines possess a number of conserved cysteine residues involved in intramolecular disulfide bond formation. Some chemokines are considered pro-inflammatory and can be induced during an immune response to recruit cells of the immune system to a site of infection, while others are considered homeostatic and are involved in controlling the migration of cells during normal processes of tissue maintenance or development. Chemokines are found in all vertebrates, some viruses and some bacteria.
Identifier: GO:0004950
Parent terms: is a G protein-coupled chemoattractant receptor activity; is a cytokine receptor activity
Child terms with annotated genes: C-C chemokine receptor activity (39); C-X-C chemokine receptor activity (9); C-X3-C chemokine receptor activity (1)
